glycogen storage disease XII
Homo sapiens, Rat Genome Database disease ontology annotations

A glycogen storage disease that has material basis in homozygous mutation in the ALDOA gene which encodes fructose-1,6-bisphosphate aldolase A, on chromosome 16p11.

Identifier: DOID:0061287
Synonyms: ALDOA Deficiency; ALDOA-RELATED CONDITION; Aldolase A Deficiency; GSD12; GSD XII; Red Cell Aldolase Deficiency
Parent terms: is a autosomal recessive disease; is a glycogen storage disease
Evidence codes: EXP inferred from experiment; IAGP association of genotype and phenotype

Genes annotated directly (1):
- ALDOA (aldolase, fructose-bisphosphate A): EXP from CTD; IAGP from OMIM
